microRNA set: suckling behavior
Species: Homo sapiens
Database: miEAA, miRPathDB GO Biological process mature

microRNAs (6):
hsa-miR-15a-5p, hsa-miR-15b-5p, hsa-miR-195-5p, hsa-miR-424-5p, hsa-miR-497-5p, hsa-miR-6838-5p
